Relations of Homo sapiens PXYLP1 in MSigDB transcription factor motif sets, through Pathway Commons

PXYLP1 has its expression controlled by LHX3; TAL1; TCF3; ZEB1.